Structure: V5R.p
Species: Caenorhabditis elegans
Database: WormBase anatomy annotations
Description: post-embryonic cell of pedigree V5R.p
Identifier: WBbt:0007463
Parent terms: is a post-embryonic cell

Genes expressed here (5):
- pop-1 (Protein pop-1): WBPaper00004579
- mab-5 (Homeobox protein mab-5): WBPaper00053295
- mcm-4 (DNA replication licensing factor mcm-4): WBPaper00037904
- sox-2 (HMG box domain-containing protein;Transcription factor sox-2): WBPaper00047042
- ztf-6 (Zinc finger protein ztf-6): WBPaper00053268
